Organism: Homo sapiens
Source: MSigDB 2026.2.Hs, Human Phenotype Ontology

Members (25):
MAFB, EDN3, SALL4, LMX1B, SNAI2, OCA2, CHN1, ACTG1, PNPLA6, PAX3, SOX10, HRAS, TBC1D32, KITLG, MC1R, MITF, EDC3, ELP1, KIT, GNAQ, EDNRB, PTEN, ACTB, TYR, AKT1

Gene list: HP_ASYMMETRY_OF_IRIS_PIGMENTATION
Asymmetry of iris pigmentation. Asymmetry between the two irides or asymmetry between different parts of one iris. [https://orcid.org/0000-0003-0986-4123]
Exact source: HP:0200064
